# protein aggregate center

Organism: Candida parapsilosis CDC317
Source: Gene Ontology annotations
Aspect: cellular component
Evidence codes: IEA electronic annotation

Reversible aggregate of misfolded proteins and chaperones formed to shield thermosensitive proteins from degradation until conditions allow disaggregation and refolding.

Genes annotated directly: located in, IEA (12):
- GBP2 (single-stranded telomeric DNA-binding/mRNA-binding protein)
- CPAR2_602430 (uncharacterized protein)
- ZUO1 (zuotin)
- SSZ1 (Ssz1p)
- SSB1 (Hsp70 family ATPase)
- SSA2 (Hsp70 family chaperone)
- RHO1 (Rho family GTPase)
- URA3 (orotidine-5'-phosphate decarboxylase)
- NRP1 (Nrp1p)
- YDJ1 (type I HSP40 co-chaperone)
- HSP104 (chaperone ATPase)
- HSP90 (Hsp90 family chaperone)

Identifier: GO:0140453
Synonyms: protein aggregate centre
Parent terms: is a intracellular membraneless organelle
